Organism: Escherichia coli K-12
Source: Gene Ontology annotations
Aspect: molecular function
Evidence codes: EXP inferred from experiment; IDA direct assay; IEA electronic annotation

Genes annotated directly (1):
- mhpB: enables, IDA PMID:8399388; EXP PMID:8752345; IEA

GO term: 3-carboxyethylcatechol 2,3-dioxygenase activity
Catalysis of the reaction: O2 + 3-(2,3-dihydroxyphenyl)propanoate = 2-hydroxy-6-oxonona-2,4-diene-1,9-dioate.
Identifier: GO:0047070
Parent terms: is a oxidoreductase activity, acting on single donors with incorporation of molecular oxygen, incorporation of two atoms of oxygen
